EHF (Homo sapiens): relations recorded in MSigDB transcription factor motif sets

EHF has its expression controlled by CEBPA; CEBPB; CUX1; ETV4; FOXA1; FOXO4; GATA1; JUN; MECOM; MYOG; NF1; NR3C1; PAX4; PCBP1; PITX2; POU1F1; POU2F1; PRRX2; REL; RELA; SRY; TCF3; TFCP2; ZEB1.